Organism: Rattus norvegicus
Source: Alliance of Genome Resources disease annotations
Evidence codes: IEA electronic annotation

Associated genes (1):
- Ahdc1 (AT hook, DNA binding motif, containing 1): implicated via orthology, IEA based on AHDC1 (Hsa), Ahdc1 (Mmu)

Disease: Xia-Gibbs syndrome
An autosomal dominant intellectual developmental disorder that has material basis in an autosomal dominant mutation of the AHDC1 gene on chromosome 1p36.1-p35.3.
Identifier: DOID:0070055
Synonyms: AHDC1-RELATED CONDITION; AHDC1-RELATED DISORDERS; AHDC1-related intellectual disability-obstructive sleep apnea-mild dysmorphism syndrome; autosomal dominant mental retardation 25; MRD25; XIGIS
Parent terms: is a autosomal dominant intellectual developmental disorder; is a syndrome
